Organism: Rattus norvegicus
Source: miEAA, miRWalk GO mature

microRNAs (3):
rno-miR-150-5p, rno-miR-290, rno-miR-342-3p

microRNA set: GO0035814 negative regulation of renal sodium excretion
